Organism: Mus musculus
Source: miEAA, miRPathDB GO Molecular function mature

microRNAs (2):
- mmu-miR-503-5p
- mmu-miR-664-3p

microRNA set: androgen binding
